Organism: Rattus norvegicus
Source: Gene Ontology annotations
Aspect: biological process
Evidence codes: IEA electronic annotation; ISO sequence orthology

Genes annotated directly (1):
- Foxp1 (forkhead box P1): involved in, IEA; ISO

Further genes annotated to more specific terms (6):
Cd34, Havcr2, Isl1, Mir128-1, Mir128-2, Tslp

GO term: regulation of macrophage colony-stimulating factor production
Any process that modulates the frequency, rate or extent of macrophage colony-stimulating factor production.
Identifier: GO:1901256
Synonyms: regulation of M-CSF production
Parent terms: is a regulation of cytokine production
Regulates: regulates macrophage colony-stimulating factor production
Child terms with annotated genes: regulation of granulocyte colony-stimulating factor production (4); negative regulation of macrophage colony-stimulating factor production (3); positive regulation of macrophage colony-stimulating factor production (3)
